Organism: Rattus norvegicus
Source: MSigDB C2, Enrichment Map gene sets
Note: members projected from human orthologs

Genes (19):
- Casr (calcium-sensing receptor)
- Ctnnb1 (catenin beta 1)
- Akt2 (AKT serine/threonine kinase 2)
- Fmn1 (formin 1)
- Zyx (zyxin)
- Egfr (epidermal growth factor receptor)
- Akt1 (AKT serine/threonine kinase 1)
- Cdh1 (cadherin 1)
- Fyn (FYN proto-oncogene, Src family tyrosine kinase)
- Ctnna1 (catenin alpha 1)
- Vasp (vasodilator-stimulated phosphoprotein)
- Plcg1 (phospholipase C, gamma 1)
- Pik3r1 (phosphoinositide-3-kinase regulatory subunit 1)
- Rhoa (ras homolog family member A)
- Src (SRC proto-oncogene, non-receptor tyrosine kinase)
- Ctnnd1 (catenin delta 1)
- Ajuba (ajuba LIM protein)
- Jup (junction plakoglobin)
- Rac1 (Rac family small GTPase 1)

Pathway: PID_ECADHERIN_KERATINOCYTE_PATHWAY
